# alanine-tRNA ligase activity

Organism: Xenopus tropicalis
Source: Gene Ontology annotations
Aspect: molecular function
Evidence codes: IBA biological aspect of ancestor; IEA electronic annotation

Catalysis of the reaction: ATP + L-alanine + tRNA(Ala) = AMP + diphosphate + L-alanyl-tRNA(Ala).

Genes annotated directly (3):
- aarsd1 (alanyl-tRNA synthetase domain containing 1): enables, IEA
- aars2 (alanyl-tRNA synthetase 2, mitochondrial): enables, IEA; IBA
- aars1 (alanyl-tRNA synthetase 1): enables, IEA; IBA

Identifier: GO:0004813
Synonyms: alanyl-tRNA synthetase activity
Parent terms: is a aminoacyl-tRNA ligase activity
